Organism: Mus musculus
Source: miEAA, GO Annotations indirect mature

microRNAs (36):
mmu-miR-466l-5p, mmu-miR-15a-5p, mmu-miR-511-3p, mmu-miR-582-5p, mmu-miR-672-5p, mmu-miR-106a-5p, mmu-miR-669f-3p, mmu-miR-673-5p, mmu-let-7b-5p, mmu-miR-329-3p, mmu-miR-27a-3p, mmu-miR-200b-3p, mmu-miR-16-5p, mmu-miR-301b-3p, mmu-miR-466d-5p, mmu-miR-466i-5p, mmu-miR-181a-5p, mmu-miR-135a-5p, mmu-miR-466o-3p, mmu-miR-362-5p, mmu-miR-362-3p, mmu-miR-30e-5p, mmu-miR-694, mmu-miR-466i-3p, mmu-miR-872-5p,
mmu-miR-20a-5p, mmu-miR-541-5p, mmu-miR-3473c, mmu-miR-27b-3p, mmu-miR-17-5p, mmu-miR-324-3p, mmu-miR-149-5p, mmu-miR-466m-3p, mmu-miR-466f-3p, mmu-miR-136-5p, mmu-miR-466k

microRNA set: positive regulation of aspartic-type endopeptidase activity involved in amyloid precursor protein catabolic process (GO:1902961)
